PMC3312985 F4
Homo sapiens, Enrichr library PFOCR Pathways 2023

Study: PMC3312985
Set type: genes read from a pathway figure of a published paper
Resource: https://pfocr.wikipathways.org/

Genes (11):
AFP, BAD, BID, CASP3, FADD, IDE, LPL, NCSTN, PC, PCX, SNCA
